Organism: Drosophila melanogaster
Source: Alliance of Genome Resources curated wild-type expression

Genes expressed here (1):
- ort (ora transientless): (adult stage, in situ reporter) PMID:31402302

Structure: distal medullary amacrine neuron Dm-DRA2
Distal medullary amacrine neuron that arborizes in layer M6, where it receives input from approximately 9 R8 photoreceptor cells of the dorsal rim area of the retina, but not photoreceptors outside of the dorsal rim area (Sancer et al., 2019; Kind et al., 2021). These cells do not project deeper than M6, but have vertical projections, extending upwards from M6, following incoming R8 terminals (Sancer et al., 2019). They vary in morphology based on their position (Sancer et al., 2019).
Identifier: FBbt:00049484
Synonyms: Dm-DRA2; DmDRA2
Parent terms: is a distal medullary amacrine neuron
